# Dpy30

Organism: Mus musculus
Source: miEAA, TransmiR Transcription factors precursor

microRNAs (26):
- mmu-mir-30e
- mmu-mir-6907
- mmu-mir-707
- mmu-mir-148a
- mmu-mir-7068
- mmu-mir-3084-2
- mmu-mir-30c-1
- mmu-mir-7071
- mmu-mir-6948
- mmu-mir-6546
- mmu-mir-7670
- mmu-mir-1893
- mmu-mir-7026
- mmu-mir-6912
- mmu-mir-6965
- mmu-mir-1938
- mmu-mir-5620
- mmu-mir-1843b
- mmu-mir-7073
- mmu-mir-719
- mmu-mir-7119
- mmu-mir-1960
- mmu-mir-3098
- mmu-mir-12191
- mmu-mir-6958
- mmu-mir-7065
